Organism: Dictyostelium discoideum
Source: Gene Ontology annotations
Aspect: biological process
Evidence codes: IDA direct assay

Genes annotated directly (1):
- DDB_G0268038 (hypothetical protein): involved in, IDA PMID:27791032

GO term: negative regulation of barbed-end actin filament capping
Any process that stops, prevents or reduces the frequency, rate or extent of barbed-end actin filament capping.
Identifier: GO:2000813
Synonyms: negative regulation of barbed-end actin capping activity; negative regulation of barbed-end F-actin capping activity; negative regulation of plus-end actin filament capping activity; negative regulation of plus-end F-actin capping activity
Parent terms: is a positive regulation of actin filament depolymerization; is a positive regulation of actin filament polymerization; is a negative regulation of cellular component organization; is a regulation of barbed-end actin filament capping
Regulates: negatively regulates barbed-end actin filament capping
